Organism: Mus musculus
Source: Enrichr library MGI Mammalian Phenotype 2017
Set type: genes associated with a phenotype

Genes (9):
- Dlx2 (distal-less homeobox 2)
- Kcnj13 (potassium inwardly-rectifying channel, subfamily J, member 13)
- Tgfb2 (transforming growth factor, beta 2)
- Cdon (cell adhesion associated, oncogene regulated)
- Hand2 (heart and neural crest derivatives expressed 2)
- Pax9 (paired box 9)
- Prrx1 (paired related homeobox 1)
- Jag2 (jagged 2)
- Gli2 (GLI-Kruppel family member GLI2)

Set: MP:0000430 absent maxillary shelf
